# intestinal stem cell homeostasis

Organism: Sus scrofa
Source: Gene Ontology annotations
Aspect: biological process
Evidence codes: IEA electronic annotation

Any biological process involved in the maintenance of the steady-state number of intestinal stem cells within a population of cells.

Genes annotated directly (3):
- LPCAT3 (lysophosphatidylcholine acyltransferase 3): involved in, IEA
- TMEM63B (transmembrane protein 63B): involved in, IEA
- ZNHIT1 (zinc finger HIT-type containing 1): involved in, IEA

Identifier: GO:0036335
Parent terms: is a homeostasis of number of cells
